Organism: Rattus norvegicus
Source: miEAA, miRWalk GO mature

microRNAs (17):
- rno-let-7a-5p
- rno-let-7b
- rno-let-7b-5p
- rno-let-7c-5p
- rno-let-7d-3p
- rno-let-7i
- rno-let-7i-5p
- rno-miR-129-5p
- rno-miR-138-5p
- rno-miR-185-5p
- rno-miR-223-3p
- rno-miR-29a-3p
- rno-miR-320-3p
- rno-miR-338-3p
- rno-miR-382-5p
- rno-miR-92a-3p
- rno-miR-9a-5p

microRNA set: GO0010977 negative regulation of neuron projection development
